Phage_2-3 iModulon
Streptococcus pyogenes, iModulonDB, dataset modulome

Regulator: Phage_2
Category: Uncharacterized
Overlap with the known regulon: precision 32%, recall 21%
Method: independent component analysis of an RNA expression compendium
Expression variance explained: 1.22%

Member genes:
- SP5448_00885: hypothetical protein [Function unknown]
- SP5448_02210: hypothetical protein [Function unknown]
- SP5448_02215: hypothetical protein [Function unknown]
- ps115_1 (SP5448_02220): XRE family transcriptional regulator [Transcription]
- SP5448_02230: hypothetical protein [Function unknown]
- SP5448_02315: hypothetical protein [Function unknown]
- rlmL_1 (SP5448_02320): DNA methyltransferase [Replication, recombination and repair]
- SP5448_02460: membrane protein [Function unknown]
- SP5448_03470: hypothetical protein [Function unknown]
- SP5448_03475: hypothetical protein [Amino acid transport and metabolism]
- ps115_2 (SP5448_03480): transcriptional regulator [Transcription]
- SP5448_03495: hypothetical protein [Function unknown]
- SP5448_03505: hypothetical protein [Function unknown]
- SP5448_03520: hypothetical protein [Function unknown]
- SP5448_03530: excisionase [Function unknown]
- SP5448_03535: hypothetical protein [Function unknown]
- SP5448_03540: replication protein [Function unknown]
- SP5448_03560: hypothetical protein [Function unknown]
- SP5448_03565: hypothetical protein [Function unknown]
- recT (SP5448_03570): recombinase RecT [Replication, recombination and repair]
- SP5448_03590: hypothetical protein [Function unknown]
- eae (SP5448_03690): tail protein [Cell motility]
- oxlT (SP5448_03925): MFS transporter [Inorganic ion transport and metabolism]
- SP5448_04350: integrase [Function unknown]
- SP5448_04355: hypothetical protein [Function unknown]
- SP5448_04375: hypothetical protein [Function unknown]
- SP5448_04380: hypothetical protein [Function unknown]
- SP5448_04385: hypothetical protein [Function unknown]
- SP5448_04395: hypothetical protein [Function unknown]
- SP5448_04400: hypothetical protein [Function unknown]
- SP5448_04405: prephenate dehydrogenase [Replication, recombination and repair]
- SP5448_04425: hypothetical protein [Function unknown]
- SP5448_04520: hypothetical protein [Function unknown]
- SP5448_04645: exotoxin [Function unknown]
